anovulation
Rattus norvegicus, Rat Genome Database disease ontology annotations

An ovarian disease that is characterized by the absence of ovulation.

Identifier: DOID:3781
Synonyms: anovulations
Parent terms: is a ovarian disease
Evidence codes: ISO sequence orthology

Genes annotated directly (1):
- Nr5a2 (nuclear receptor subfamily 5, group A, member 2): ISO from CTD PMID:18628394
